Organism: Homo sapiens
Source: ChEA3 tissue library, upper GI
Content: genes co-expressed with the factor in samples of this tissue

Co-expressed genes (300):
ZNF774, ZSCAN30, HAUS3, MRPS17P1, TEX35, ZNF321P, CYP2C9, PDE3B, RP5-961K14.2, RPL21P108, RP11-486M3.3, RP11-317G22.2, SNRPCP8, CTD-3035D6.1, P2RX4, DUTP8, ITK, H2BC27P, YIPF7, PSMA2P3, HELB, RPS26P47, RP11-200A13.2, NMD3P1, CLEC7A,
RP11-83M16.3, RPS26P3, HMGB1P20, TPTE2P2, RAB3IP, TLE1P1, RPL35AP35, PUS7L, BAAT, TUBD1, RP11-301M17.1, RP1-34L19.1, WDPCP, TRPC3, AP000721.4, STEAP1B, SVIP, ATP6V0E2, SPINK9, TNFRSF9, CLEC4E, GNRHR2, SAG, AP4S1, ENOSF1,
RNF135, NAA16, NXNL2, SLC16A10, INHBE, MCF2L2, TLK1, SLC4A1AP, HYKK, NLRP2, RP11-463O9.1, ZNF90, TRPV3, CXADR, FCRL5, MTCO2P19, CYSLTR1, INPP5B, RP11-211A18.2, SFXN5, SPP2, RP11-242C24.2, TNNT2, ADAM1B, RPL36AP51,
DDX52, MTND1P22, FAM228B, EIF2S3B, TRIM38, TRAPPC3L, NAGS, HTRA3, ASTN2, ZNF433, TUT1, ASB4, PCDHA4, ZNF850, ZNF493, HAUS8, AC009060.1, SLC1A6, GBP4, IGHVII-30-43, L2HGDH, SCLY, GSTO2, RPS27L, C2CD3,
NUDT9, AC110926.4, LZTS1, CPB1, CDKL5, CLN5, ASCC1, GRAMD4P3, MMS22L, RARS2, SLC16A4, HTN1, RP11-490K7.4, RPS5P2, RP11-153M7.3, TAF8, FBXO15, RPL22P22, NCR1, TAS2R18P, SMG9, TMEM236, GPR137C, ARMC10, ADAMTS4,
LYRM4, RPSAP21, CFAP69, RP11-404P21.8, ORC6, AC105339.1, DDHD1, AP1B1P1, ARMCX7P, SPDYE12, AFG2A, LVRN, GABPB2, SHISA9, MAB21L3, ZNF431, FN3K, FSIP2, METTL21A, ST8SIA1, NOXO1, NANOG, RP11-162A23.5, ARHGAP42P4, LRRC9,
RP11-548N1.1, SH2D3A, OPHN1, GRM6, CNIH4, TTC7B, CDH12P1, CDH12P3, RP11-974F13, PREP, HLA-DQA1, SZT2, MTND4P30, ZC3H11D, PARP15, MOGAT3, ZNF716, ZNF555, CATSPERG, EFCAB3, LCLAT1, ELOC, NEUROD2, TMEM212, LETM2,
TTI2, PCDHB18P, ZNF556, CCDC122, ADAMTSL3, RP11-974F13.1, FSAF1, MST1L, ZNF445, ZBTB8A, ZNF615, TMEM45A, CGB1, CCDC144A, REL, C1D, GRM4, TCEANC2, MIPOL1, EIF3EP2, CHST12, FKBPL, FAM153B, IL12B, HTN3,
DRAXIN, AL136097.1, ZNF648, RP11-286N22.8, KCNE4, FTH1P20, MISO1, RPAP2, SMTNL2, KLRD1, LPO, CFAP74, CFAP54, REXO1L1P, AC144530.1, SSX5, CYP46A1, RPL7P20, NFX1, KYNU, SPTLC3, CYP2B7P, RP11-390K5.1, RP11-360O19.5, FBXO48,
KIF6, WNT9B, ZNF786, RP11-484L7.2, CH17-258A22.4, ADAM32, ETFB, MARVELD2, PHYKPL, HAGH, CWF19L2, CCDC30, ARHGAP28, CDH12P4, ACOT8, TRIM72, AP002962.1, XAF1, TRIM73, RP11-580J4.1, ZNF382, KCNJ15, TBC1D8B, RP11-26H16.1, RP11-646I6.3,
CACNA1A, CMSS1, SLC68A2P, LRRC69, RP11-157F20.1, NEDD4, DNPEP, HSPB1P1, SPATA6L, BMS1P17, CEACAMP3, MASTL, RP11-231P20.6, INTU, ZNF526, CCDC169, LIN52, BRCA2, SIGLEC8, CTC-539A10.7, RP11-80I15.1, SLC35F4, OR4K11P, NUP62, CDK4P1,
CTC-543D15.1, PAG1, PAK1, MGAT4C, ARL13B, GABPA, RPL21P135, TPTE2P3, PDE4C, UBTFL11, DMAC2L, TCF23, DYNLT2, OPN5, TNFRSF13C, RPS4XP5, GINS4, ZNF470, SULT1B1, RP11-307A17.2, CLN3, ALDH1L1, RPL17P19, GHR, KLF17

Transcription factor: ZBTB25 (zinc finger and BTB domain containing 25)
